# positive regulation of synaptic vesicle recycling (GO:1903423)

Organism: Rattus norvegicus
Source: miEAA, GO Annotations indirect mature

microRNAs (1):
- rno-miR-140-3p
